# regulation of transcription factor import into nucleus (GO:0042990)

Organism: Caenorhabditis elegans
Source: WormEnrichr library GO Biological Process AutoRIF
Set type: genes linked to the term through PubMed papers that mention both

Genes (32):
- hsp-1 (Heat shock protein hsp-1)
- ocr-2 (Ion transport domain-containing protein)
- daf-12 (Nuclear hormone receptor HR3;Nuclear hormone receptor family member daf-12)
- dao-4 (Protein dao-4)
- trx-3 (protein-disulfide reductase)
- atf-4 (Transcription factor atf-4 homolog)
- daf-2 (Insulin-like receptor subunit beta;Protein kinase domain-containing protein;receptor protein-tyrosine kinase)
- drh-3 (Helicase ATP-binding domain-containing protein)
- hsp-70 (Heat shock protein 70)
- tra-2 (Sex-determining transformer protein 2)
- ins-9 (INSulin related)
- C30H6.8 (protein-disulfide reductase)
- dod-3 (Downstream Of DAF-16 (regulated by DAF-16))
- daf-16 (Forkhead box protein O)
- dod-19 (Downstream Of DAF-16 (regulated by DAF-16);GH131_N domain-containing protein;IgGFc_binding domain-containing protein)
- hsd-1 (3beta-hydroxysteroid dehydrogenase/Delta(5)-Delta(4) isomerase 1)
- atfs-1 (Stress activated transcription factor atfs-1)
- hsf-1 (Heat shock transcription factor hsf-1)
- kin-19 (Casein kinase I isoform alpha)
- eak-7 (MTOR-associated protein MEAK7)
- mpk-1 (Mitogen-activated protein kinase mpk-1)
- cmk-1 (Calcium/calmodulin-dependent protein kinase type 1)
- gcs-1 (Glutamate--cysteine ligase)
- wrm-1 (Armadillo repeat-containing protein wrm-1)
- lit-1 (Serine/threonine kinase NLK)
- hsp-16.2 (Heat shock protein hsp-16.2;SHSP domain-containing protein)
- ins-1 (Insulin-like peptide INSL5)
- ego-1 (RNA-directed RNA polymerase)
- lin-45 (Raf homolog serine/threonine-protein kinase)
- skn-1 (BZIP domain-containing protein;Protein skinhead-1)
- rde-4 (DRBM domain-containing protein)
- fkb-4 (peptidylprolyl isomerase)
